Organism: Homo sapiens
Source: Harmonizome dataset PFOCR Pathway Figure Associations 2023
Set type: pathway

Genes (13):
- BCR (BCR activator of RhoGEF and GTPase)
- BLK (BLK proto-oncogene, Src family tyrosine kinase)
- BLNK (B cell linker)
- CARD9 (caspase recruitment domain family member 9)
- FYN (FYN proto-oncogene, Src family tyrosine kinase)
- LAT (linker for activation of T cells)
- LCK (LCK proto-oncogene, Src family tyrosine kinase)
- LYN (LYN proto-oncogene, Src family tyrosine kinase)
- PDC (phosducin)
- PLCG1 (phospholipase C gamma 1)
- PLCG2 (phospholipase C gamma 2)
- SYK (spleen associated tyrosine kinase)
- ZAP70 (zeta chain of T cell receptor associated protein kinase 70)

Set: PMC1971124__F4
BDCA2/FcERIG Complex Signals through a Novel BCR-Like Pathway in Human Plasmacytoid Dendritic Cells. (Pathway Figure Optical Character Recognition, )
Study: PMC1971124
Link: https://pfocr.wikipathways.org/figures/PMC1971124__F4.html
